GO term: leucyl-tRNA aminoacylation
Species: Saccharomyces cerevisiae S288C
Database: Gene Ontology annotations
Description: The process of coupling leucine to leucyl-tRNA, catalyzed by leucyl-tRNA synthetase. The leucyl-tRNA synthetase is a class-I synthetase. The activated amino acid is transferred to the 2'-OH group of a leucine-accetping tRNA. The 2'-O-aminoacyl-tRNA will ultimately migrate to the 3' position via transesterification.
Identifier: GO:0006429
Parent terms: is a tRNA aminoacylation for protein translation
Aspect: biological process
Evidence codes: IBA biological aspect of ancestor; IDA direct assay; IEA electronic annotation

Genes annotated directly (2):
- NAM2 (leucine--tRNA ligase NAM2): involved in, IDA PMID:1990003; IEA; IBA
- CDC60 (leucine--tRNA ligase CDC60): involved in, IDA PMID:9742237; IEA; IBA
